# regulation of translation in response to stress

Organism: Escherichia coli K-12
Source: Gene Ontology annotations
Aspect: biological process
Evidence codes: IMP mutant phenotype

Modulation of the frequency, rate or extent of translation as a result of a stimulus indicating the organism is under stress. The stress is usually, but not necessarily, exogenous (e.g. temperature, humidity, ionizing radiation).

Genes annotated directly (1):
- EfpL: acts upstream of or within, IMP PMID:39622818

Further genes annotated to more specific terms (2):
- rmf (ribosome modulation factor)
- miaA (tRNA dimethylallyltransferase)

Identifier: GO:0043555
Synonyms: translational stress response
Parent terms: is a regulation of translation; part of cellular response to stress
Child terms with annotated genes: negative regulation of translation in response to stress (1); regulation of cytoplasmic translation in response to stress (1)
